CHES-1-like (Checkpoint suppressor 1-like)
Drosophila melanogaster, TFLink, small-scale evidence

Targets (1):
- Ndg (Nidogen): electrophoretic mobility shift assay [REDfly]; PMID 20965965, 22378636
